# Nme2 (NME/NM23 nucleoside diphosphate kinase 2)

Organism: Mus musculus
Source: RegNetwork

Targets (96):
- Adcy1 (adenylate cyclase 1)
- Adcy10 (adenylate cyclase 10)
- Adcy2 (adenylate cyclase 2)
- Adcy3 (adenylate cyclase 3)
- Adcy4 (adenylate cyclase 4)
- Adcy5 (adenylate cyclase 5)
- Adcy6 (adenylate cyclase 6)
- Adcy7 (adenylate cyclase 7)
- Adcy8 (adenylate cyclase 8)
- Adcy9 (adenylate cyclase 9)
- Ak1 (adenylate kinase 1)
- Ak2 (adenylate kinase 2)
- Ak4 (adenylate kinase 4)
- Ak5 (adenylate kinase 5)
- Ak7 (adenylate kinase 7)
- Cant1 (calcium activated nucleotidase 1)
- Cmpk1 (cytidine/uridine monophosphate kinase 1)
- Cmpk2 (cytidine/uridine monophosphate kinase 2)
- Ctps1 (cytidine 5'-triphosphate synthase 1)
- Ctps2 (cytidine 5'-triphosphate synthase 2)
- Dtymk (deoxythymidylate kinase)
- Dut (deoxyuridine triphosphatase)
- Entpd1 (ectonucleoside triphosphate diphosphohydrolase 1)
- Entpd2 (ectonucleoside triphosphate diphosphohydrolase 2)
- Entpd3 (ectonucleoside triphosphate diphosphohydrolase 3)
- Entpd4 (ectonucleoside triphosphate diphosphohydrolase 4)
- Entpd5 (ectonucleoside triphosphate diphosphohydrolase 5)
- Entpd6 (ectonucleoside triphosphate diphosphohydrolase 6)
- Entpd8 (ectonucleoside triphosphate diphosphohydrolase 8)
- Gucy1a1 (guanylate cyclase 1, soluble, alpha 1)
- Gucy1a2 (guanylate cyclase 1, soluble, alpha 2)
- Gucy1b1 (guanylate cyclase 1, soluble, beta 1)
- Gucy1b2 (guanylate cyclase 1, soluble, beta 2)
- Gucy2c (guanylate cyclase 2c)
- Gucy2d (guanylate cyclase 2d)
- Gucy2e (guanylate cyclase 2e)
- Gucy2f (guanylate cyclase 2f)
- Guk1 (guanylate kinase 1)
- Hddc3 (HD domain containing 3)
- Ikbkb (inhibitor of kappaB kinase beta)
- Itgb1 (integrin beta 1 (fibronectin receptor beta))
- Itpa (inosine triphosphatase (nucleoside triphosphate pyrophosphatase))
- LOC100862375
- Mapk14 (mitogen-activated protein kinase 14)
- Npr1 (natriuretic peptide receptor 1)
- Npr2 (natriuretic peptide receptor 2)
- Ntpcr (nucleoside-triphosphatase, cancer-related)
- Nudt2 (nudix hydrolase 2)
- Pik3r1 (phosphoinositide-3-kinase regulatory subunit 1)
- Pklr (pyruvate kinase liver and red blood cell)
- Pkm (pyruvate kinase, muscle)
- Pnpt1 (polyribonucleotide nucleotidyltransferase 1)
- Pola1 (polymerase (DNA directed), alpha 1)
- Pola2 (polymerase (DNA directed), alpha 2)
- Pold1 (polymerase (DNA directed), delta 1, catalytic subunit)
- Pold2 (polymerase (DNA directed), delta 2, regulatory subunit)
- Pold3 (polymerase (DNA-directed), delta 3, accessory subunit)
- Pold4 (polymerase (DNA-directed), delta 4)
- Pole (polymerase (DNA directed), epsilon)
- Pole2 (polymerase (DNA directed), epsilon 2 (p59 subunit))
- Pole3 (polymerase (DNA directed), epsilon 3 (p17 subunit))
- Pole4 (polymerase (DNA-directed), epsilon 4 (p12 subunit))
- Polr1a (polymerase (RNA) I polypeptide A)
- Polr1b (polymerase (RNA) I polypeptide B)
- Polr1c (polymerase (RNA) I polypeptide C)
- Polr1d (polymerase (RNA) I polypeptide D)
- Polr1e (polymerase (RNA) I polypeptide E)
- Polr1f (RNA polymerase I subunit F)
- Polr1h (RNA polymerase I subunit H)
- Polr2a (polymerase (RNA) II (DNA directed) polypeptide A)
- Polr2b (polymerase (RNA) II (DNA directed) polypeptide B)
- Polr2c (polymerase (RNA) II (DNA directed) polypeptide C)
- Polr2d (polymerase (RNA) II (DNA directed) polypeptide D)
- Polr2e (polymerase (RNA) II (DNA directed) polypeptide E)
- Polr2f (polymerase (RNA) II (DNA directed) polypeptide F)
- Polr2g (polymerase (RNA) II (DNA directed) polypeptide G)
- Polr2h (polymerase (RNA) II (DNA directed) polypeptide H)
- Polr2i (polymerase (RNA) II (DNA directed) polypeptide I)
- Polr2j (polymerase (RNA) II (DNA directed) polypeptide J)
- Polr2l (polymerase (RNA) II (DNA directed) polypeptide L)
- Polr3a (polymerase (RNA) III (DNA directed) polypeptide A)
- Polr3b (polymerase (RNA) III (DNA directed) polypeptide B)
- Polr3c (polymerase (RNA) III (DNA directed) polypeptide C)
- Polr3d (polymerase (RNA) III (DNA directed) polypeptide D)
- Polr3e (polymerase (RNA) III (DNA directed) polypeptide E)
- Polr3f (polymerase (RNA) III (DNA directed) polypeptide F)
- Polr3g (polymerase (RNA) III (DNA directed) polypeptide G)
- Polr3gl (polymerase (RNA) III (DNA directed) polypeptide G like)
- Polr3h (polymerase (RNA) III (DNA directed) polypeptide H)
- Polr3k (polymerase (RNA) III (DNA directed) polypeptide K)
- Prim1 (DNA primase, p49 subunit)
- Prim2 (DNA primase, p58 subunit)
- Rrm1 (ribonucleotide reductase M1)
- Rrm2 (ribonucleotide reductase M2)
- Rrm2b (ribonucleotide reductase M2 B (TP53 inducible))
- Ryr1 (ryanodine receptor 1, skeletal muscle)
